microRNA set: mir-1827
Species: Homo sapiens
Database: miEAA, miRBase Family precursor

microRNAs (1):
hsa-mir-1827
